Phenotype: normal protein phosphorylation during cellular response to heat
Species: Schizosaccharomyces pombe
Database: PomBase single-locus phenotype annotations
Description: A cellular process phenotype observed in the vegetative growth phase of the life cycle in which the phosphorylation of one or more specific proteins is normal (i.e. indistinguishable from wild type) during a cellular response to heat.
Identifier: FYPO:0004154
Synonyms: normal protein phosphorylation during cellular response to heat during vegetative growth
Parent terms: is a normal protein phosphorylation during vegetative growth

Genes whose perturbation gives this phenotype (15):
- cfr1 (CHS5-like protein Cfr1): cfr1delta (deletion, Western blot assay) PMID:39540318
- glo1 (glyoxalase I glo1): glo1delta (deletion, Western blot assay) PMID:17919454
- mcs4 (response regulator Mcs4): mcs4-D412N (amino_acid_mutation, Not assayed or wild type, Western blot assay) PMID:11179424
- mpr1 (histidine-containing response regulator phosphotransferase Mpr1): mpr1delta (deletion, Western blot assay) PMID:10749922
- pmk1 (MAP kinase Pmk1): pmk1delta (deletion, Western blot assay) PMID:31911490
- ptc1 (serine/threonine protein phosphatase PP2C catalytic subunit Ptc1): ptc1delta (deletion, Western blot assay) PMID:10398679
- ptc2 (serine/threonine protein phosphatase PP2C catalytic subunit Ptc2): ptc2delta (deletion, Western blot assay) PMID:10398679
- ptc3 (protein phosphatase PP2C catalytic subunit Ptc3): ptc3delta (deletion, Western blot assay) PMID:10398679
- pyp2 (protein tyrosine phosphatase Pyp2): pyp2delta (deletion, Western blot assay) PMID:9321395
- rgf1 (RhoGEF family guanine nucleotide exchange factor Rgf1): rgf1delta (deletion, Western blot assay) PMID:19037094
- rgf2 (RhoGEF for Rho1 Rgf2): rgf2delta (deletion, Western blot assay) PMID:19037094
- rgf3 (RhoGEF for Rho1, Rgf3): ehs2-1 (amino_acid_mutation, Not assayed or wild type, Western blot assay) PMID:19037094
- srk1 (MAPK-activated protein kinase Srk1): srk1delta (deletion, Western blot assay) PMID:12080074; srk1+ (wild_type, Overexpression, Western blot assay) PMID:12080074
- wis1 (mitogen-activated protein kinase kinase Wis1): wis1-4 (amino_acid_mutation, Overexpression, Western blot assay) PMID:9321395
- wis4 (MAP kinase kinase kinase Wis4): wis4delta (deletion, Western blot assay) PMID:9321395
